eukaryotic 43S preinitiation complex
Saccharomyces cerevisiae S288C, Gene Ontology annotations

A protein complex composed of the 40S ribosomal subunit plus eIF1, eIF1A, eIF3, eIF5, and eIF2-GTP-bound methionyl-initiator methionine tRNA.

Identifier: GO:0016282
Synonyms: eukaryotic 43S pre-initiation complex
Parent terms: is a cytosolic translation preinitiation complex
Aspect: cellular component
Evidence codes: IBA biological aspect of ancestor; IDA direct assay; IEA electronic annotation

Genes annotated directly (9):
- GCD11 (translation initiation factor eIF2 subunit gamma): part of, IDA PMID:12008673
- IMT1 (tRNA-Met): part of, IDA PMID:12008673
- IMT2 (tRNA-Met): part of, IDA PMID:12008673
- IMT3 (tRNA-Met): part of, IDA PMID:12008673
- IMT4 (tRNA-Met): part of, IDA PMID:12008673
- SUI1 (translation initiation factor eIF1): part of, IDA PMID:12008673; IBA
- SUI3 (translation initiation factor eIF2 subunit beta): part of, IDA PMID:12008673
- TIF11 (translation initiation complex factor eIF1A): part of, IDA PMID:16380131
- YNCC0008W (tRNA-Met): part of, IDA PMID:12008673

Genes annotated directly: part of, IEA (6):
NIP1, TIF35, PRT1, TIF34, RPG1, HCR1
